Las1 complex
Candida dubliniensis CD36, Gene Ontology annotations

A four subunit complex, that comprises all the necessary RNA processing enzymes (endonuclease, polynucleotide kinase, and exonuclease) to mediate 'cistronic rRNA transcript ITS2 (internal transcribed spacer) cleavage' (GO:0000448).

Identifier: GO:0090730
Parent terms: is a endoribonuclease complex; is a protein kinase complex; is a exoribonuclease complex; part of cytosol
Aspect: cellular component
Evidence codes: IEA electronic annotation

Genes annotated directly (1):
- LAS1 (rRNA-processing protein): part of, IEA
